NELFE (Homo sapiens): relations recorded in curated interaction databases

NELFE interacts with ACTC1 (BioGRID) [PMID 30890647]; AR (IntAct/BioGRID) [PMID 33640491]; ATG16L1 (BioGRID) [PMID 30196744]; BAG1 (BioGRID) [PMID 34428256]; BCAR1 (BioGRID) [PMID 33001583]; BRD4 (BioGRID) [PMID 32416067]; BRDT (BioGRID) [PMID 30554943]; C5AR1 (BioGRID) [PMID 33961781]; CACTIN (BIND/BioGRID) [PMID 14667819]; CCDC57 (IntAct/BioGRID) [PMID 25416956]; CLPX (HPRD) [PMID 15342491]; CYP2J2 (BioGRID) [PMID 33961781]; DHX15 (DIP) [PMID 18562274]; DIS3 (IntAct/BioGRID) [PMID 26186194, 28514442]; EFTUD2 (BioGRID) [PMID 28515276]; EP300 (BioGRID) [PMID 33742100]; ERCC3 (DIP) [PMID 18562274]; F2 (BIND); FABP5 (IntAct/BioGRID) [PMID 24981860]; FECH (IntAct/BioGRID) [PMID 28514442, 33961781]; FOXC1 (BioGRID) [PMID 34551306]; GTF2B (DIP) [PMID 18562274]; GTF2F2 (DIP) [PMID 18562274]; GTF2H1 (DIP) [PMID 18562274]; H1-2 (IntAct/BioGRID) [PMID 24981860].
NELFE interacts with HDLBP (BioGRID) [PMID 36244648]; HNF4A (BIND) [PMID 14988562]; HSP90AB1 (IntAct) [PMID 22579285]; IGHMBP2 (IntAct/BioGRID) [PMID 26186194, 28514442, 33961781]; INTS1 (DIP) [PMID 18562274]; INTS10 (DIP) [PMID 18562274]; INTS12 (DIP) [PMID 18562274]; INTS2 (DIP) [PMID 18562274]; INTS5 (BioGRID) [PMID 35271311]; INTS6 (DIP) [PMID 18562274]; KANK2 (IntAct) [PMID 32296183]; KPLCE (IntAct/BioGRID) [PMID 24981860]; LMNA (BioGRID) [PMID 22412018]; LORICRIN (IntAct/BioGRID) [PMID 24981860]; MED17 (DIP) [PMID 18562274]; MED27 (DIP) [PMID 18562274]; MTUS2 (IntAct/BioGRID) [PMID 25416956]; MYC (BioGRID) [PMID 36424410]; NAA40 (BioGRID) [PMID 33916271]; NBR1 (BioGRID) [PMID 33545068]; NCBP1 (IntAct/BioGRID) [PMID 26496610, 32960270]; NCBP2 (IntAct/BioGRID) [PMID 26382858, 26496610, 32960270]; NCOR1 (BIND/IntAct/BioGRID/HPRD) [PMID 14667819]; NELFA (IntAct/DIP/BioGRID/HPRD) [PMID 11112772, 12612062, 18562274, 20305087, 24981860, 26186194 and 4 more]; NELFB (BIND/IntAct/DIP/BioGRID) [PMID 12612062, 14667819, 18562274, 20211142, 20305087, 24981860 and 6 more].
NELFE interacts with NELFCD (IntAct/DIP/BioGRID) [PMID 12612062, 17353931, 18562274, 20305087, 24981860, 26186194 and 4 more]; NTRK1 (BioGRID) [PMID 25921289]; PLEKHA4 (BioGRID) [PMID 31091453]; PML (BioGRID) [PMID 34795231]; POLR2A (DIP/BioGRID/HPRD) [PMID 11112772, 12612062, 18562274]; POLR2B (DIP/BioGRID) [PMID 18562274, 35271311]; POLR2C (IntAct/DIP/BioGRID) [PMID 18562274]; POLR2E (DIP/BioGRID) [PMID 18562274, 35271311]; POLR2F (BioGRID) [PMID 35271311]; POLR2H (DIP) [PMID 18562274]; POLR2J (DIP) [PMID 18562274]; POLR2K (BioGRID) [PMID 35271311]; PRKN (BioGRID) [PMID 35256949]; PRMT5 (DIP) [PMID 18562274]; PRSS3 (IntAct/BioGRID) [PMID 24981860]; PSMA1 (BioGRID) [PMID 26344197]; PSMA3 (BioGRID) [PMID 26344197]; PSMA5 (BioGRID) [PMID 26344197]; PSMA6 (BioGRID) [PMID 26344197]; PSMB4 (BioGRID) [PMID 26344197]; PSMB6 (BioGRID) [PMID 26344197]; PSMD11 (BioGRID) [PMID 35831314]; PSMD13 (BioGRID) [PMID 35831314]; PYM1 (BioGRID) [PMID 26344197]; RAF1 (BioGRID) [PMID 36244648].
NELFE interacts with RECQL5 (DIP) [PMID 18562274]; RPAP2 (BioGRID) [PMID 17643375]; RSRC1 (IntAct/BioGRID) [PMID 26496610]; S100A6 (BioGRID) [PMID 33961781]; SF3B1 (BioGRID) [PMID 20305087]; SMC5 (IntAct) [PMID 36373674]; SNRNP70 (BioGRID) [PMID 29802200]; SRPK1 (IntAct/BioGRID) [PMID 23602568]; SRPK2 (IntAct/BioGRID) [PMID 23602568]; SRSF1 (IntAct/BioGRID) [PMID 24981860]; STAU1 (BioGRID) [PMID 36232890]; SUPT5H (DIP/BioGRID/HPRD) [PMID 11112772, 18562274, 35271311]; SUPT6H (DIP) [PMID 18562274]; TCEA1 (DIP) [PMID 18562274]; TERF2IP (BioGRID) [PMID 34079125]; TIPARP (BioGRID) [PMID 35439318]; TMEM141 (BioGRID) [PMID 20305087]; TNKS (BioGRID) [PMID 29604130]; TRIM27 (IntAct/BioGRID) [PMID 25416956]; TRIM67 (BioGRID) [PMID 36215168]; TTC29 (BioGRID) [PMID 26186194]; UBE2O (BioGRID) [PMID 36273042]; VAMP3 (IntAct/BioGRID/HPRD) [PMID 16169070]; WDR48 (IntAct/BioGRID) [PMID 19615732]; WDR76 (BioGRID) [PMID 31353912].
NELFE interacts with WWP2 (BioGRID) [PMID 31048545]; XRCC6 (BioGRID) [PMID 30585729]; XYLT1 (BioGRID) [PMID 33961781]; YWHAB (IntAct/BioGRID) [PMID 36931259]; YWHAE (IntAct/BioGRID) [PMID 36931259]; YWHAG (IntAct/BioGRID) [PMID 17353931, 36931259]; YWHAH (IntAct/BioGRID) [PMID 36931259]; YWHAQ (IntAct/BioGRID) [PMID 36931259]; YWHAZ (IntAct/BioGRID) [PMID 36931259]; ZRANB1 (BioGRID) [PMID 35944360].
NELFE is in a complex with NELFA (IntAct/CORUM) [PMID 10199401, 12612062, 14681455, 27282391, 31123063, 37591184]; NELFB (IntAct/CORUM) [PMID 10199401, 12612062, 14681455, 27282391, 31123063, 37591184]; NELFCD (IntAct/CORUM) [PMID 10199401, 12612062, 14681455, 27282391, 31123063, 37591184].